Organism: Homo sapiens
Source: miEAA, NPInter mature

microRNAs (19):
hsa-miR-449b-3p, hsa-miR-34c-5p, hsa-miR-130a-3p, hsa-miR-34a-3p, hsa-miR-361-3p, hsa-miR-454-3p, hsa-miR-340-5p, hsa-miR-449a, hsa-miR-186-3p, hsa-miR-142-3p, hsa-miR-301b-3p, hsa-miR-3666, hsa-miR-152-3p, hsa-miR-154-3p, hsa-miR-301a-3p, hsa-miR-4782-5p, hsa-miR-4295, hsa-miR-423-5p, hsa-miR-130b-3p

microRNA set: NONHSAG050565
